Increased Susceptibility To Xenobiotic Induced Morbidity/Mortality MP:0009766
Mus musculus, Enrichr library MGI Mammalian Phenotype Level 4 2024

Set type: genes associated with a phenotype
Resource: http://www.informatics.jax.org/

Genes (116):
- B3gnt6 (UDP-GlcNAc:betaGal beta-1,3-N-acetylglucosaminyltransferase 6)
- Blmh (bleomycin hydrolase)
- Tiparp (TCDD-inducible poly(ADP-ribose) polymerase)
- Il23a (interleukin 23, alpha subunit p19)
- Abcb6 (ATP-binding cassette, sub-family B member 6)
- Skil (SKI-like proto-oncogene)
- Il12b (interleukin 12b)
- Sdc4 (syndecan 4)
- Lat2 (linker for activation of T cells family, member 2)
- Ifng (interferon gamma)
- Kit (Kit proto-oncogene receptor tyrosine kinase)
- Sod1 (superoxide dismutase 1, soluble)
- Mst1r (macrophage stimulating 1 receptor (c-met-related tyrosine kinase))
- Ing4 (inhibitor of growth family, member 4)
- Htr7 (5-hydroxytryptamine (serotonin) receptor 7)
- Gclm (glutamate-cysteine ligase, modifier subunit)
- Npy2r (neuropeptide Y receptor Y2)
- Rad54l (RAD54 like (S. cerevisiae))
- Nos1ap (nitric oxide synthase 1 (neuronal) adaptor protein)
- Ociad1 (OCIA domain containing 1)
- Cdkn1a (cyclin dependent kinase inhibitor 1A)
- Ache (acetylcholinesterase)
- Faim (Fas apoptotic inhibitory molecule)
- Pglyrp3 (peptidoglycan recognition protein 3)
- Nfe2l2 (nuclear factor, erythroid derived 2, like 2)
- Rangrf (RAN guanine nucleotide release factor)
- Glp2r (glucagon-like peptide 2 receptor)
- Grm7 (glutamate receptor, metabotropic 7)
- Mir139 (microRNA 139)
- Npas4 (neuronal PAS domain protein 4)
- Atp1a3 (ATPase, Na+/K+ transporting, alpha 3 polypeptide)
- Slc4a1 (solute carrier family 4 (anion exchanger), member 1)
- Wwp2 (WW domain containing E3 ubiquitin protein ligase 2)
- Ercc1 (excision repair cross-complementing rodent repair deficiency, complementation group 1)
- Mecom (MDS1 and EVI1 complex locus)
- Adh5 (alcohol dehydrogenase 5 (class III), chi polypeptide)
- Zfp148 (zinc finger protein 148)
- Rbfox3 (RNA binding protein, fox-1 homolog (C. elegans) 3)
- Mbtps1 (membrane-bound transcription factor peptidase, site 1)
- Anxa1 (annexin A1)
- Dock2 (dedicator of cyto-kinesis 2)
- Utrn (utrophin)
- Slc5a7 (solute carrier family 5 (choline transporter), member 7)
- Plcl1 (phospholipase C-like 1)
- Fah (fumarylacetoacetate hydrolase)
- Ip6k2 (inositol hexaphosphate kinase 2)
- Pcsk1 (proprotein convertase subtilisin/kexin type 1)
- Tpmt (thiopurine methyltransferase)
- Als2 (alsin Rho guanine nucleotide exchange factor)
- Trp53inp1 (transformation related protein 53 inducible nuclear protein 1)
- Ffar2 (free fatty acid receptor 2)
- Trp53 (transformation related protein 53)
- Rgs4 (regulator of G-protein signaling 4)
- Lemd2 (LEM domain containing 2)
- Ltb (lymphotoxin B)
- Hpcal1 (hippocalcin-like 1)
- Gsta3 (glutathione S-transferase, alpha 3)
- Pnpla6 (patatin-like phospholipase domain containing 6)
- Abcc1 (ATP-binding cassette, sub-family C member 1)
- Brca1 (breast cancer 1, early onset)
- Rad54b (RAD54 homolog B (S. cerevisiae))
- Irf1 (interferon regulatory factor 1)
- Mmp7 (matrix metallopeptidase 7)
- Apod (apolipoprotein D)
- Ivns1abp (influenza virus NS1A binding protein)
- Cnr1 (cannabinoid receptor 1)
- Pglyrp2 (peptidoglycan recognition protein 2)
- Fyn (Fyn proto-oncogene, Src family tyrosine kinase)
- Il27ra (interleukin 27 receptor, alpha)
- Alg13 (asparagine-linked glycosylation 13)
- Rnf186 (ring finger protein 186)
- Ahr (aryl-hydrocarbon receptor)
- Dusp1 (dual specificity phosphatase 1)
- Vasn (vasorin)
- Srxn1 (sulfiredoxin 1 homolog (S. cerevisiae))
- Xpo7 (exportin 7)
- Parg (poly (ADP-ribose) glycohydrolase)
- Htr2c (5-hydroxytryptamine (serotonin) receptor 2C)
- Mir451a (microRNA 451a)
- Nlrp6 (NLR family, pyrin domain containing 6)
- Ang (angiogenin, ribonuclease, RNase A family, 5)
- Socs1 (suppressor of cytokine signaling 1)
- Gnai2 (G protein subunit alpha i2)
- Pparg (peroxisome proliferator activated receptor gamma)
- Sirt2 (sirtuin 2)
- Mmp9 (matrix metallopeptidase 9)
- Gatm (glycine amidinotransferase (L-arginine:glycine amidinotransferase))
- Cacna1a (calcium channel, voltage-dependent, P/Q type, alpha 1A subunit)
- Klk8 (kallikrein related-peptidase 8)
- Jam2 (junction adhesion molecule 2)
- Hgfac (hepatocyte growth factor activator)
- Pglyrp1 (peptidoglycan recognition protein 1)
- Bche (butyrylcholinesterase)
- Cpa3 (carboxypeptidase A3, mast cell)
- Ryr1 (ryanodine receptor 1, skeletal muscle)
- Pglyrp4 (peptidoglycan recognition protein 4)
- Usp38 (ubiquitin specific peptidase 38)
- Il6st (interleukin 6 signal transducer)
- Ptgs1 (prostaglandin-endoperoxide synthase 1)
- Tigar (Trp53 induced glycolysis regulatory phosphatase)
- Fan1 (FANCD2/FANCI-associated nuclease 1)
- Crlf2 (cytokine receptor-like factor 2)
- Foxo3 (forkhead box O3)
- Map3k8 (mitogen-activated protein kinase kinase kinase 8)
- Muc2 (mucin 2)
- Kcnk2 (potassium channel, subfamily K, member 2)
- Ptgs2 (prostaglandin-endoperoxide synthase 2)
- Tslp (thymic stromal lymphopoietin)
- Mir144 (microRNA 144)
- Vdr (vitamin D (1,25-dihydroxyvitamin D3) receptor)
- Cyp2e1 (cytochrome P450, family 2, subfamily e, polypeptide 1)
- Fads1 (fatty acid desaturase 1)
- Il12a (interleukin 12a)
- Nrg1 (neuregulin 1)
- Hp (haptoglobin)
- Atf6 (activating transcription factor 6)
